GO term: AAC codon-amino acid adaptor activity
Species: Candida parapsilosis CDC317
Database: Gene Ontology annotations
Description: A triplet codon-amino acid adaptor activity that recognizes an AAC codon.
Identifier: GO:0033442
Parent terms: is a triplet codon-amino acid adaptor activity
Aspect: molecular function
Evidence codes: ISM sequence model

Genes annotated directly (4):
- tN(GUU)1: enables, ISM PMID:9023104
- tN(GUU)2: enables, ISM PMID:9023104
- tN(GUU)3: enables, ISM PMID:9023104
- tN(GUU)4mt: enables, ISM PMID:9023104
